Organism: Homo sapiens
Source: DisGeNET, all sources
Class: Disease or Syndrome

Score below 0.1, mostly text-mined (21):
- CARD9 (caspase recruitment domain family member 9)
- IL17A (interleukin 17A)
- IFNG (interferon gamma)
- CD1A (CD1a molecule)
- COX8A (cytochrome c oxidase subunit 8A)
- DEFB4A (defensin beta 4A)
- ELK3 (ETS transcription factor ELK3)
- EPHB1 (EPH receptor B1)
- HSP90AA1 (heat shock protein 90 alpha family class A member 1)
- SLC6A2 (solute carrier family 6 member 2)
- STAT1 (signal transducer and activator of transcription 1)
- TRBV20OR9-2 (T cell receptor beta variable 20/OR9-2 (non-functional))
- TEAD1 (TEA domain transcription factor 1)
- TLR2 (toll like receptor 2)
- USP7 (ubiquitin specific peptidase 7)
- IL22 (interleukin 22)
- CLEC7A (C-type lectin domain containing 7A)
- CLEC6A (C-type lectin domain containing 6A)
- DEFB104A (defensin beta 104A)
- DEFB104B (defensin beta 104B)
- DEFB4B (defensin beta 4B)

Disease: Tinea
UMLS: C0040247
